# INPPL1

Organism: Homo sapiens
Source: Enrichr library BioPlex 2017
Set type: proteins that physically interact with the named protein or belong to its complex
Resource: http://bioplex.hms.harvard.edu/

Genes (23):
ACOT12, ALKBH3, ARFGAP1, ATP6V0D1, BHMT2, CIAO3, DPYSL5, EEF1G, GTF2A1, MAP3K13, MILR1, PCYT2, PLIN5, POLR2M, PPM1A, RRM2, RRM2B, SAMD4A, SLC1A1, SLC22A9, STAT2, TMEM184B, TPD52L2
